regulation of dendrite development (GO:0050773)
Rattus norvegicus, miEAA, GO Annotations indirect mature

microRNAs (2):
rno-miR-141-3p, rno-miR-133a-5p
